Organism: Arabidopsis thaliana
Source: Gene Ontology annotations
Aspect: biological process
Evidence codes: IBA biological aspect of ancestor; IMP mutant phenotype

Genes annotated directly (3):
- chr31 (chromatin remodeling 31): acts upstream of or within, IMP PMID:29736015
- CHR38 (chromatin remodeling 38): acts upstream of or within, IMP PMID:29736015 | involved in, IBA
- CHR42 (chromatin remodeling 42): involved in, IBA

GO term: transcription by RNA polymerase IV
The synthesis of RNA from a DNA template by RNA polymerase IV, originating at a Pol IV-specific promoter.
Identifier: GO:0001059
Synonyms: transcription from RNA pol IV promoter; transcription from RNA polymerase IV promoter
Parent terms: is a DNA-templated transcription
